tetrahydrofolate metabolic process
Aspergillus nidulans FGSC A4, Gene Ontology annotations

The chemical reactions and pathways involving tetrahydrofolate, 5,6,7,8-tetrahydrofolic acid, a folate derivative bearing additional hydrogens on the pterin group.

Identifier: GO:0046653
Synonyms: tetrahydrofolate metabolism
Parent terms: is a folic acid-containing compound metabolic process
Child terms with annotated genes: tetrahydrofolate biosynthetic process (10)
Aspect: biological process
Evidence codes: IBA biological aspect of ancestor

Genes annotated directly (3):
- ANIA_10745 (serine hydroxymethyltransferase): involved in, IBA
- ANIA_00495 (formyltetrahydrofolate deformylase): involved in, IBA
- ANIA_03058 (glycine hydroxymethyltransferase SHM2): involved in, IBA

Further genes annotated to more specific terms (8):
ANIA_01524 ANIA_02998 ANIA_05883 ANIA_06032 ANIA_06108 ANIA_08188 ANIA_08215 pabaA
